Disease: mitochondrial complex V (ATP synthase) deficiency nuclear type 7
Species: Homo sapiens
Database: Rat Genome Database disease ontology annotations
Description: A mitochondrial complex V (ATP synthase) deficiency that has material basis in homozygous or compound heterozygous mutation in the ATP5PO gene on chromosome 21q22.11.
Identifier: DOID:0070464
Synonyms: ATP5PO-RELATED CONDITION; MC5DN7
Parent terms: is a autosomal recessive disease; is a mitochondrial complex V (ATP synthase) deficiency
Evidence codes: IAGP association of genotype and phenotype

Genes annotated directly (1):
- ATP5PO (ATP synthase peripheral stalk subunit OSCP): IAGP from ClinVar; IAGP from OMIM; IAGP from ClinVar PMID:25741868
